Organism: Homo sapiens
Source: Harmonizome dataset HPO Gene-Disease Associations
Set type: phenotype
Association: gene-phenotype associations by mapping disease genes to disease phenotypes
Measurement: association by data aggregation

Genes (29):
- ALG3 (ALG3 alpha-1,3- mannosyltransferase)
- AMER1 (APC membrane recruitment protein 1)
- B4GALT7 (beta-1,4-galactosyltransferase 7)
- BCOR (BCL6 corepressor)
- BMP4 (bone morphogenetic protein 4)
- COL11A1 (collagen type XI alpha 1 chain)
- DDX59 (DEAD-box helicase 59)
- EDN1 (endothelin 1)
- EIF4A3 (eukaryotic translation initiation factor 4A3)
- EYA1 (EYA transcriptional coactivator and phosphatase 1)
- FGFR2 (fibroblast growth factor receptor 2)
- FTO (FTO alpha-ketoglutarate dependent dioxygenase)
- HYAL1 (hyaluronidase 1)
- IRF6 (interferon regulatory factor 6)
- PGM1 (phosphoglucomutase 1)
- PIEZO2 (piezo type mechanosensitive ion channel component 2)
- RECQL4 (RecQ like helicase 4)
- SEC23A (SEC23 homolog A, COPII component)
- SIX3 (SIX homeobox 3)
- SKIC3 (SKI3 subunit of superkiller complex)
- SLC39A13 (solute carrier family 39 member 13)
- SMS (spermine synthase)
- TBCE (tubulin folding cofactor E)
- TBX1 (T-box transcription factor 1)
- TBX22 (T-box transcription factor 22)
- TGFB3 (transforming growth factor beta 3)
- TGFBR1 (transforming growth factor beta receptor 1)
- TGFBR2 (transforming growth factor beta receptor 2)
- TP63 (tumor protein p63)

Gene set: bifid uvula
Uvula separated into two parts most easily seen at the tip. (Human Phenotype Ontology, HP_0000193)
Link: http://compbio.charite.de/hpoweb/showterm?id=HP:0000193
